# RBCK1 (RANBP2-type and C3HC4-type zinc finger containing 1)

Organism: Homo sapiens
Source: ChEA3 tissue library, innate immunity
Content: genes co-expressed with the factor in samples of this tissue

Co-expressed genes (300):
IFI35, GSDMD, SHFL, TRADD, ETV7, PML, FBXO6, PHF11, DHX58, DYNLT1, HLA-F, MOV10, ISG20, PARP10, RTP4, APOL1, CTNNBL1, SLC25A28, CNP, BATF2, UBE2L6, APOL2, TAP1, TRIM26, RNF31,
ARID5A, BLVRA, ANO7L1, PARP12, MX2, NAPA, NOD1, IL15RA, HAPLN3, RTCB, IFI44, CGAS, PDGFRL, EPSTI1, HESX1, SP140L, YJU2, HERC6, IL15, CASP10, NECTIN2, CDC42EP2, ADPRS, SOCS1, MRPS24,
CD40, SMCO4, PTGIR, BST2, TDRD7, UNC93B1, STX5, OAS1, OGFR, RNF114, SP100, ACOT9, TREX1, BAG1, IL27, RIGI, STIMATE-MUSTN1, ZBTB42, GBP1P1, RELA, TMEM140, N4BP2L1, SERPINB1, USP18, ATP10A,
NMI, ISG15, STAT2, TICAM2, XAF1, RAB4B, LAP3, RNF19B, MED25, ITIH4, FPGS, DNPEP, RAD9A, ACOX3, DUSP22, UBE2F, CMPK2, GPR132, SLAMF7, RP11-274B21.3, SYTL3, MUC1, TMEM62, CEBPD, IFITM3,
SP110, PSMB10, GTF2B, VPS9D1, IRF2, EXOC3L1, STAT5A, RUMY1, MVB12A, TRIM5, ITPKC, ZC3H3, DNAAF1, PRPF3, IRF9, SGF29, TRIM21, FBXL8, HERC5, GBP2, OASL, FFAR3, TICAM1, TMEM106A, TINF2,
OSER1, NEURL3, NCOA7, HELZ2, IFIH1, LYSMD2, PTPN2, TRIM34, TRIM22, TMPRSS13, TRIM14, PLSCR1, TSPAN33, RP11-705C15.2, PNPT1, CASP7, MASTL, LRSAM1, THAP3, EMC9, RP5-966M1.6, GMPR, TRIM25, CCDC9, UBE2S,
HLA-E, IRF7, CMTR1, CR1L, NDUFA9, MIIP, GTPBP1, CARINH, MX1, ZGPAT, SNAPIN, STOML1, NMRK1, AIM2, RIPK1, CYREN, CIMAP1B, CREB3, SELENOO, PARP14, RHCG, TTC38, SSTR2, GNG5, PSMA2,
GNRH2, ATF5, ENY2, CTD-2521M24.13, PI4K2B, GCH1, UBA7, GMPPA, SECTM1, HSCB, OSR2, OAS2, PSMB9, UBOX5, COASY, LILRA5, UBE2Z, TNFSF9, LMF2, TRIP10, MCOLN2, APOBEC3F, ACOD1, CYRIA, PLGRKT,
HES4, PGM5, IL4I1, RND1, BCL3, RNF149, KPTN, CCL5, TAP2, CASP4, BLZF1, KAT5, ZNFX1, ZNF277, ADA, CHRNB1, RCSD1, DTX3L, RSAD2, BCL2A1, MAD2L1BP, CDCA4, RHOH, IL7, TNFSF13B,
PXT1, STAT4, TRIM11, RIPK3, IGFBP4, IFI6, PARP9, HLX, TRAF3IP2, IFIT3, REC8, MAX, LRRC32, ATP13A1, CYP7B1, SLAMF1, RP11-574K11.31, TRAF1, TMEM219, PSMA4, TOR1B, IL10RA, PSMB8, ETHE1, MEFV,
MLKL, IRF1, HLA-K, CMAHP, NANS, CCDC71L, MARCHF9, CDC26, PTGES3P1, IFIT5, RUNX3, IL1RN, BATF3, RELB, TIMM29, C17orf67, TRIP4, IFIT1, C18ORF21, SNX20, RFC2, MMAA, PSME2, SLC38A5, CBLN3,
ERP44, SCO2, INAFM1, ABTB2, MRPS18A, TMEM50A, DCP1A, RDH14, RBM22, STIMATE, SAT1, MAD2L2, RP11-726G1.1, STARD5, ADIRF, ADRB2, PERM1, PIGV, RP11-234B24.6, CARD16, CD38, SIGLEC1, ELK1, PPP3CC, PTX3
